Sialidosis type I
Homo sapiens, Enrichr library Rare Diseases GeneRIF Gene Lists

Set type: genes associated with a disease
Resource: https://www.ncbi.nlm.nih.gov/gene/about-generif

Genes (28):
CDC42, CTSB, EZR, GLB1, GNPTAB, GNPTG, IGF2, INSR, MBTPS1, MCOLN1, MCOLN2, MCOLN3, MTOR, MYO5B, NEU1, NEU4, PARD6B, PDCD6, PDGFB, RAB11A, RAB8A, SKIC3, SMPD1, STX3, SYTL4,
TMEM163, TRPM1, VAMP7
